Gene set: P7.pp(WBbt:0006984)
Species: Caenorhabditis elegans
Database: WormEnrichr library Anatomic Associations WormBase 2018
Set type: genes associated with an anatomical structure

Genes (33):
- alx-1 (Apoptosis-linked gene 2-interacting protein X 1)
- cdf-1 (Cation diffusion facilitator family protein 1;Zinc transporter 1)
- ceh-20 (Homeobox protein ceh-20)
- cki-2 (Cyclin-dependent kinase inhibitor domain-containing protein)
- cwn-2 (Protein Wnt-2)
- dab-1 (PID domain-containing protein)
- daf-12 (Nuclear hormone receptor HR3;Nuclear hormone receptor family member daf-12)
- ddb-1 (DNA damage-binding protein 1)
- dep-1 (Receptor-type tyrosine-protein phosphatase dep-1)
- dre-1 (F-box domain-containing protein;F-box protein dre-1)
- ect-2 (Protein ECT2)
- egl-17 (uncharacterized protein)
- egl-18 (Putative transcription factor egl-18)
- eor-1 (C2H2-type domain-containing protein;Zinc finger protein)
- eor-2 (EOR-2)
- eps-8 (SAM domain-containing protein;SH3 domain-containing protein)
- let-765 (Protein strawberry notch homolog)
- lin-12 (lin-12/Notch intracellular domain)
- lin-25 (Protein lin-25)
- lin-36 (Protein lin-36)
- lst-5 (C2H2-type domain-containing protein)
- mab-5 (Homeobox protein mab-5)
- mir-61 (ncRNA)
- mir-84 (ncRNA)
- mom-2 (Protein mom-2)
- plx-1 (Sema domain-containing protein)
- pop-1 (Protein pop-1)
- sel-2 (Putative neurobeachin homolog)
- smp-1 (Sema domain-containing protein;Semaphorin-1A)
- sur-2 (Mediator of RNA polymerase II transcription subunit 23)
- sys-1 (Beta-catenin homolog sys-1)
- vang-1 (Vang-like protein)
- vav-1 (Protein vav;Protein vav-1)
